# positive regulation of epithelial cell apoptotic process (GO:1904037)

Organism: Homo sapiens
Source: miEAA, GO Annotations indirect mature

microRNAs (57):
- hsa-let-7e-5p
- hsa-miR-1207-5p
- hsa-miR-1245b-5p
- hsa-miR-1249-5p
- hsa-miR-128-1-5p
- hsa-miR-128-2-5p
- hsa-miR-1296-3p
- hsa-miR-149-3p
- hsa-miR-15a-5p
- hsa-miR-15b-5p
- hsa-miR-16-5p
- hsa-miR-181a-5p
- hsa-miR-181b-5p
- hsa-miR-181c-5p
- hsa-miR-181d-5p
- hsa-miR-1827
- hsa-miR-184
- hsa-miR-1909-3p
- hsa-miR-194-3p
- hsa-miR-195-5p
- hsa-miR-223-3p
- hsa-miR-27a-3p
- hsa-miR-27b-3p
- hsa-miR-3131
- hsa-miR-3142
- hsa-miR-3688-3p
- hsa-miR-424-5p
- hsa-miR-4283
- hsa-miR-4297
- hsa-miR-4436a
- hsa-miR-451b
- hsa-miR-4700-3p
- hsa-miR-4728-5p
- hsa-miR-4763-3p
- hsa-miR-497-5p
- hsa-miR-5000-3p
- hsa-miR-5093
- hsa-miR-542-5p
- hsa-miR-5581-5p
- hsa-miR-611
- hsa-miR-6721-5p
- hsa-miR-6722-3p
- hsa-miR-6734-3p
- hsa-miR-6742-5p
- hsa-miR-6757-5p
- hsa-miR-6777-5p
- hsa-miR-6785-5p
- hsa-miR-6797-5p
- hsa-miR-6808-5p
- hsa-miR-6838-5p
- hsa-miR-6877-5p
- hsa-miR-6883-5p
- hsa-miR-6889-5p
- hsa-miR-6893-5p
- hsa-miR-7112-5p
- hsa-miR-92a-3p
- hsa-miR-940
